Set: Supraventricular Arrhythmia
Species: Homo sapiens
Database: Harmonizome dataset DisGeNET Gene-Phenotype Associations
Description: A type of arrhythmia that originates above the ventricles, whereby the electrical impulse propagates down the normal His Purkinje system similar to normal sinus rhythm. (Human Phenotype Ontology, HP_0005115)
Link: https://www.disgenet.org/browser/0/1/0/C0428974
Set type: phenotype
Association: gene-phenotype associations curated from genetic association studies
Measurement: genetic association by data aggregation from genome-wide association and other genetic association studies

Genes (18):
CALCR, CALR, CDH23, CHI3L1, CIZ1, COL4A1, DES, EMD, FHL1, LMNA, MCL1, MT-ATP6, SCN5A, SLC6A8, SYNE1, SYNE2, TMEM43, TTN
